positive regulation of cardiac muscle cell proliferation (GO:0060045)
Rattus norvegicus, miEAA, GO Annotations indirect mature

microRNAs (10):
rno-miR-1-3p, rno-miR-16-5p, rno-miR-214-3p, rno-miR-24-3p, rno-miR-290, rno-miR-29a-3p, rno-miR-34a-3p, rno-miR-34a-5p, rno-miR-350, rno-miR-98-5p
